Mormoops megalophylla: curated Gene Ontology annotations
Source: UniProt-GOA
Evidence codes: ISS sequence or structural similarity

mitochondrial inner membrane (cellular component, GO:0005743)
- MT-CYB (Cytochrome b): located in, ISS
